Dementia vascular
Rattus norvegicus, miEAA, MNDR mature

microRNAs (2):
- rno-miR-195-5p
- rno-miR-9a-5p
